Disease: spermatogenic failure 69
Species: Homo sapiens
Database: GenCC gene-disease validity submissions
Identifier: MONDO:0030732

Genes (1):
- GGN (gametogenetin): limited (autosomal recessive, Labcorp Genetics (formerly Invitae)) PMID:31985809 PMID:33108537; moderate (autosomal recessive, PanelApp Australia) PMID:31985809 PMID:33108537
